Staphylococcus Dehydrosqualene desaturase (Stap-coc crtN)
Therapeutic Target Database, literature-reported target

Gene: Stap-coc crtN
Synonyms: Dehydrosqualene desaturase; 4,4'-diapophytoene desaturase (4,4'-diaponeurosporene-forming)
EC number: EC 1.3.8.-
Function: Involved in the biosynthesis of the yellow-orange carotenoid staphyloxanthin, which plays a role in the virulence via its protective function against oxidative stress. Catalyzes three successive dehydrogenation reactions that lead to the introduction of three double bonds into 4,4'-diapophytoene (dehydrosqualene), with 4,4'-diapophytofluene and 4,4'-diapo-zeta-carotene as intermediates, and 4,4'-diaponeurosporene (the major deep-yellow pigment in staphylococci strains) as the end product.

Drugs by highest clinical status
Investigative: NP16 (inhibitor)
